# 11,12,15-THETA (HMDB04684)

Organism: Homo sapiens
Source: Enrichr library HMDB Metabolites
Set type: enzymes and proteins linked to a metabolite
Resource: http://www.hmdb.ca/downloads

Genes (23):
CYP19A1, CYP1A1, CYP1A2, CYP1B1, CYP2A13, CYP2A6, CYP2A7, CYP2B6, CYP2C19, CYP2C8, CYP2C9, CYP2D6, CYP2E1, CYP2F1, CYP2J2, CYP2S1, CYP3A4, CYP3A43, CYP3A5, CYP3A7, CYP4B1, CYP4X1, CYP4Z1
